# Bone Resorption

Organism: Homo sapiens
Source: DisGeNET, all sources
Class: Organ or Tissue Function

Score 0.3 or more (10):
AHR, BMP7, COL2A1, CYP19A1, CXCL2, TNFRSF11B, PTH, PTHLH, TNFSF11, GHRL

UMLS: C0005974
